Loxocemus bicolor: curated Gene Ontology annotations
Source: UniProt-GOA
Evidence codes: ISS sequence or structural similarity

mitochondrial inner membrane (cellular component, GO:0005743)
- MT-CYB (Cytochrome b): located in, ISS
